Therapeutic Target Database, clinical trial target

Drugs by highest clinical status
Phase 1: SR-4554 (modulator)


Target: Intracellular nitroreductase (INR)
